# hydroperoxy icosatetraenoate dehydratase activity

Organism: Xenopus laevis
Source: Gene Ontology annotations
Aspect: molecular function
Evidence codes: IEA electronic annotation

A hydroperoxy icosatetraenoate = an oxoicosatetraenoate + H2O.

Genes annotated directly (2):
- ptgis.L (prostaglandin I2 (prostacyclin) synthase L homeolog): enables, IEA
- tbxas1.L (thromboxane A synthase 1 L homeolog): enables, IEA

Identifier: GO:0106256
Parent terms: is a hydro-lyase activity
